Transcription factor: ZNF584 (zinc finger protein 584)
Species: Homo sapiens
Database: ChEA3, Enrichr query co-occurrence library
Content: the 300 genes that most often appear with the factor in gene lists submitted for enrichment analysis

Co-occurring genes (299):
BHLHE40, EGR1, NCOA3, HOOK2, POLR1G, HHAT, MYC, TRAF3, FANCA, PRNP, JUN, CDKN1A, GNPDA1, SRCAP, POLR1B, SMIM29, BTG2, AURKB, DDR2, PKN1, FEM1C, ITM2C, CTDSP2, NDRG1, SERPINB8,
LRIG1, LMNA, JUNB, HMGA1, PITRM1, POPDC1, PPP1R15A, SLC7A5, DDIT4, DNPEP, PXDN, FOSL2, ABCB1, KLF6, FJX1, GDF15, OSER1, MELTF, EHD1, MRPS7, PPRC1, TRIB3, SERPINH1, NFIC, VEGFA,
COLEC11, TUBB4B, MRPS12, ZNF324, PDPK1, KDM6B, ZFHX3, THBS1, NFKB1, NEURL1, ATF3, FGFR1, TCF7L1, PMAIP1, BAIAP2, JUND, EFNA2, ZEB1, PHC2, TRIM28, FBRS, DUSP12, SH3PXD2A, ZNF446, CTPS1,
ACTB, PGF, PFKFB3, EFNB2, PHLDA1, SREBF1, RNASE12, ID1, ZNF772, NAPSA, CCND1, ZFP36L1, TNFSF9, GADD45B, CYP21A2, ASXL1, CEBPB, SLC16A3, ZNF324B, CISD2, MXD1, BCL3, MCL1, HYAL1, CDC25A,
VSIG2, MRTO4, PVR, ETF1, WDR74, PTP4A1, CFLAR, CHD6, GNAS, MLXIP, SERTAD1, KCNH4, PFKP, EVI5, ALDOA, SPHK1, FASN, TRIB1, MEF2D, MAP2K3, SLC20A1, ADM, GTPBP4, TUBB6, MXI1,
E2F2, NXT1, FZD9, CELSR1, FOSL1, JARID2, SLCO4A1, TSC22D2, TOMM40, RNASEH1P1, KLF11, RRM2, CXCR4, JAG1, LRP8, CDK6, TLNRD1, MKNK2, SQSTM1, RHOB, PLEC, ETS2, NR4A1, RRS1, CPA4,
RCC1, DUSP4, DPYSL2, ARID5B, TXNRD1, MIDN, VPS28, ZBTB7A, ST3GAL1, CBX6, HSP90AB1, DUSP5, CCDC86, AK4, DUSP6, EGR3, ZNF611, MRPL41, PLXND1, TPM1, STC2, TUBB2A, NFIL3, MYH9, CEBPD,
SEH1L, MIDEAS, CBX4, IVNS1ABP, ZEB2, E2F1, INSIG1, SNX17, KCTD15, ETS1, PGAP3, MYBBP1A, GEMIN4, SOAT2, NOLC1, ZNF331, THEM6, AHNAK, FMNL3, PIM3, RGS16, LEF1, FSCN1, MAZ, HERPUD1,
ANXA2, AKAP12, BBX, SOD2, LONP1, BIN1, NCOR2, MLF2, PKM, LDLR, ITGA3, FOS, ZHX1, TFAP4, SLC22A5, LTBP2, REPIN1, FOXP1, FOSB, LTBP4, IRF1, KLF10, IER3, ZNF792, NAV1,
PRKCSH, EZH2, PLOD2, UPP1, AHR, ATXN1, AGO2, ZNF250, POLR2D, SACK1G, PUS1, SPRED2, SPPL2B, NR5A1, BCL2L11, TXNIP, KLHL21, HSPH1, HNRNPF, TSC22D1, MTFP1, ZNF48, ZNF28, HIPK3, IER5L,
MRTFA, SPRY1, PLEKHO1, HOOK1, ENO1, ERRFI1, NOM1, TYMS, MYADM, SERTAD2, ZNF672, PDP2, PRR7, SNAI1, NOCT, PLK3, SESN2, GALE, CHEK2, TGFBR3, MAT2A, ZBTB45, KCTD21, ZBTB38, GPX4,
KCTD11, HIF1A, SOX4, FOXC1, PPIF, SETBP1, ZNF503, TRAF4, SEMA4C, GOLIM4, ID3, ZNF436, ZNF25, GRWD1, KLF13, UBE2S, CYTH1, YWHAZ, PPP2R5B, ZNF623, RNF126, SOCS3, EDEM3, NFIA
